Organism: Homo sapiens
Source: MSigDB 2026.2.Hs, GO biological process

Members (15):
- TBX2 (T-box transcription factor 2)
- HPN (hepsin)
- POU3F4 (POU class 3 homeobox 4)
- TBX18 (T-box transcription factor 18)
- MYO3B (myosin IIIB)
- HOXA1 (homeobox A1)
- TBX1 (T-box transcription factor 1)
- SOX9 (SRY-box transcription factor 9)
- TIFAB (TIFA inhibitor)
- NEUROG1 (neurogenin 1)
- NECTIN1 (nectin cell adhesion molecule 1)
- PAX2 (paired box 2)
- NECTIN3 (nectin cell adhesion molecule 3)
- DCANP1 (dendritic cell associated nuclear protein 1)
- MYO3A (myosin IIIA)

Set: GOBP_COCHLEA_MORPHOGENESIS
cochlea morphogenesis
Exact source: GO:0090103
